Gene list: Eye-t Cell
Species: Homo sapiens
Database: Enrichr library Tabula Sapiens
Set type: marker genes of a cell type
Resource: https://tabula-sapiens-portal.ds.czbiohub.org/

Genes (100):
ATP5F1E, B2M, BTG1, CXCR4, EEF1A1, EIF1, FAU, FOS, FTH1, FTL, HLA-A, HLA-B, HSP90AA1, IL7R, MT-ATP6, MT-CO1, MT-CO2, MT-CO3, MT-CYB, MT-ND1, MT-ND2, MT-ND3, MT-ND4, NACA, PTMA,
RACK1, RPL10A, RPL11, RPL12, RPL13A, RPL14, RPL15, RPL18, RPL18A, RPL19, RPL21, RPL23A, RPL26, RPL27, RPL27A, RPL28, RPL29, RPL3, RPL30, RPL32, RPL34, RPL35, RPL35A, RPL36, RPL37,
RPL37A, RPL38, RPL39, RPL41, RPL5, RPL6, RPL7A, RPL8, RPL9, RPLP0, RPLP1, RPLP2, RPS10, RPS11, RPS13, RPS14, RPS15, RPS15A, RPS16, RPS18, RPS19, RPS2, RPS20, RPS21, RPS23,
RPS24, RPS25, RPS26, RPS27, RPS27A, RPS28, RPS29, RPS3, RPS3A, RPS4X, RPS5, RPS6, RPS7, RPS8, RPS9, RPSA, S100A4, SRGN, TMSB10, TMSB4X, TPT1, TSC22D3, TXNIP, UBA52, ZFP36L2
